# ZNF497 (zinc finger protein 497)

Organism: Homo sapiens
Source: ChEA3, Enrichr query co-occurrence library
Content: the 300 genes that most often appear with the factor in gene lists submitted for enrichment analysis

Co-occurring genes (295):
HOOK2, EGR1, MZF1, HHAT, PTP4A3, ZNF837, HYAL1, SMIM29, NEURL1, NCOA3, LRIG1, PLPPR3, BHLHE40, EXD3, FGFR1, PKN1, PDPK1, CHD6, GDF15, DPYSL2, CACNA1A, PXDN, ABCA3, EFNA2, MELTF,
SEMA6C, RHPN1, GPSM1, MIB2, MLF2, FOXP4, TCEA2, PRRT3, ZNF324, EBF4, AURKB, FOS, VSIG2, B4GALNT4, CERS4, CLBA1, SGK3, FZD9, OBSCN, NOXA1, MCF2L, HES4, TTYH1, SOX4, SOX9,
IFT140, CTDSP2, ABCA7, SERPINB8, ID1, PRKCSH, HOOK1, A1BG, SACK1H, PTPRF, RNF207, ZSCAN18, ARMC5, ISYNA1, MDK, TINAGL1, CADPS2, KMT5C, CELSR1, AFF3, CELSR3, KCNH4, ZNF446, SLC35E2A, MORN1,
FGFR3, LMTK3, NEIL1, VASH1, TP73, ENDOV, PRR7, KDM4B, DDR2, HES6, CRTC1, GNPDA1, MPND, KLC2, MEGF6, TRPM2, ANAPC2, WDR90, SH3PXD2A, EPB41L1, MAPK11, HECA, JUN, CXCL10, SIPA1L3,
PCDHGA5, CYTH2, CITED2, COL6A1, CIITA, TPGS1, KIF21B, TRIM46, ABLIM2, CORO1A, COL18A1, MYRF, ULK1, RGS12, LTBP4, ANK1, SHC2, FASN, MAPK8IP3, FBXL16, TIGD3, PTPRS, SH3GLB2, BMF, PLEKHG5,
AGRN, DGKQ, ARHGAP33, TUBB3, ADAMTS7, TRIM17, RHOB, SLC25A29, TEDC1, SRC, ASS1, DNM1, THBS3, MXD4, ABTB1, RUNX1, VPS9D1, FANCA, CCDC57, GKN1, KBTBD11, SOX11, YPEL1, TM7SF2, ZNF784,
NCOR2, NECTIN1, SBNO2, MRTFA, ACAP3, MAPRE3, CEBPA, GC, PRRT2, HSF4, SOCS2, ATP2A3, DENND6B, ZNF517, BAIAP2, BCL3, NPHP4, EEIG1, PIGU, LOXL2, EPHB2, NAV2, LARGE1, NFIX, ZFPM1,
CKB, PCDH9, EPHB3, FRAT1, KIAA0513, ITM2C, FBRSL1, EPS8L2, MDGA1, ARHGAP27, DAB2IP, ZBTB46, GPT2, CPNE7, ICAM5, AHRR, SRCAP, TTLL1, RUNX2, FAM222A, SBK1, PLEKHG3, TOR2A, COL9A2, NAPSA,
ZFHX3, DUSP4, RNASE12, TSPOAP1, PGF, ROGDI, RAB26, NTNG2, PTPRU, PRKCZ, AZIN2, FOSB, NCAM1, REEP6, WNK2, ZC3H3, DLL1, ZNF444, CD37, SOCS3, MAN1C1, EPHA10, STK32C, DDIT3, B3GNT2,
CBX7, PRSS27, SLC29A2, ZNF219, AHNAK2, SPPL2B, SH2D3C, ZFP41, METAP1, TRAF4, SPEG, NAV1, ARHGEF4, SAMD10, LPAR1, TRAF3, PRDM8, ZBTB45, GRIN3B, PCSK4, EGR3, MAPK15, ZNF552, ZNF787, CAMSAP3,
BTBD2, PPFIA4, DNPEP, JUND, GSE1, CPNE5, NOTCH1, EVI5L, CCDC40, XRCC3, NR2F1, PLA2G6, MAPK8IP2, PDE9A, TIPE1, NEDD4L, ZNF606, ARHGAP42, SERPINF1, LTBP2, HCN2, COLEC11, ANKMY1, RALGPS1, KCNQ2,
KCNMB3, FBF1, PPFIA3, GAS6, GNG7, DUSP6, RAP1GAP2, C1QTNF1, UNC13D, EFR3B, TRIO, ABCB1, LMF1, TNXB, RCOR2, IQCN, MMP15, DYRK1B, CYP21A2, ATF3
